microRNA set: PCDH11X
Species: Homo sapiens
Database: miEAA, miRTarBase mature

microRNAs (12):
- hsa-miR-1306-5p
- hsa-miR-2115-3p
- hsa-miR-324-5p
- hsa-miR-376a-2-5p
- hsa-miR-383-5p
- hsa-miR-3935
- hsa-miR-432-3p
- hsa-miR-4775
- hsa-miR-5694
- hsa-miR-574-5p
- hsa-miR-590-3p
- hsa-miR-6867-5p
